DisGeNET Gene-Disease Associations
Organism: Homo sapiens
Source: Harmonizome
Gene-disease associations sourced from curated repositories, GWAS catalogues, animal models and the scientific literature

Hypermethioninemia: AHCY, GNMT, MAT1A
  An amino acid metabolic disorder that involves an excess of the amino acid methionine, in the blood. This condition can occur when methionine is not broken down properly in the body. (Human Disease Ontology, DOID_0050544)
Reactive Airway Disease: PGF
Fallopian Tube Adenocarcinoma: ERBB2
  A fallopian tube carcinoma that derives_from epithelial cells of glandular origin. (Human Disease Ontology, DOID_3706)
Renal Cysts And Diabetes Syndrome: EYA1, HNF1A, HNF1B, HNF4A, PAX2
  Renal cysts and diabetes syndrome (RCAD) is a rare form of maturity-onset diabetes of the young (MODY; see this term) characterized clinically by heterogeneous cystic renal disease and early-onset familial non-autoimmune diabetes. Pancreatic atrophy, liver dysfunction and genital tract anomalies are also features of the syndrome. (Orphanet Rare Disease Ontology, Orphanet_93111)
Marie Unna Congenital Hypotrichosis: CYLD, EPS8L3, FABP12, HR
Dystrophy Of Vulva: TP53
Bicoronal Synostosis: FGFR1, FGFR2, FGFR3, MSX2, RECQL4, TWIST1
Robinow Sorauf Syndrome: TWIST1
Glomus Tympanicum Paraganglioma: SDHAF2, SDHD
Zebra Body Myopathy: ACTA1, ACTB, SELENON, TPM2
Congenital Supravalvular Aortic Stenosis: ELN
Colloid Carcinoma Of The Pancreas: KRAS
T-Cell Prolymphocytic Leukemia, Somatic: ATM
Nonobstructive Cardiomyopathy: TSFM
Right Ventricular Overload: SPINK7
Schizoid Personality Disorder: DRD2
  A personality disorder that is characterized by a lack of interest in social relationships, a tendency towards a solitary lifestyle, secretiveness, emotional coldness and sometimes sexual apathy, with a simultaneous rich, elaborate and exclusively internal fantasy world. (Human Disease Ontology, DOID_10936)
High Risk Acute Myeloid Leukemia: ANGPT2, CCR7, MECOM, SCT
Mediastinal Teratoma: SNRPN
Arrested Hydrocephalus: CRLF1, CXCL8, IL6
Anal Cancer Recurrent: EGFR, KRAS
Suppurative Periapical Periodontitis: CD44, ELANE, MSC, NHS, NT5E, TP63
Loeys-Dietz Aortic Aneurysm Syndrome: SMAD3, TGFB2, TGFB3, TGFBR1, TGFBR2
Chromosome 2, Trisomy 2Q: CD38
Cranial Neuropathies, Multiple: PMP22
Primary Cholangitis: FGF19
Autoinflammatory Syndrome, Familial, Behcet-Like: IL36RN, TNFAIP3
Cardiac Infection: NGF, NGFR
Manganese Deficiency: SLC39A8
Fuchs' Syndrome: CCL4, CCL4L1, CCL4L2, IL23R, TNF, TNFAIP3
Mesothelioma Malignant Advanced: CTLA4, MCAM
